heme transmembrane transporter activity
Rattus norvegicus, Gene Ontology annotations

Enables the transfer of heme from one side of a membrane to the other.

Identifier: GO:0015232
Synonyms: haem transporter activity
Parent terms: is a transmembrane transporter activity
Child terms with annotated genes: ABC-type heme transporter activity (1); heme B transmembrane transporter activity (1)
Aspect: molecular function
Evidence codes: IBA biological aspect of ancestor; IEA electronic annotation; ISO sequence orthology; ISS sequence or structural similarity

Genes annotated directly (7):
- Slc46a1 (solute carrier family 46 member 1): enables, ISS; ISO
- Flvcr2 (FLVCR choline and putative heme transporter 2): enables, ISS; IBA; ISO
- Pgrmc2 (progesterone receptor membrane component 2): enables, IEA; ISO
- Abcc5 (ATP binding cassette subfamily C member 5): enables, ISS; ISO
- Flvcr1 (FLVCR choline and heme transporter 1): enables, IBA; IEA; ISO
- Slc48a1 (solute carrier family 48 member 1): enables, IEA; IBA; ISO
- Hpx (hemopexin): enables, IEA

Shown not to apply (1):
- Slc46a1 : enables, ISO

Further genes annotated to more specific terms (1):
Abcb6
